Set: Abnormal Muscle Regeneration MP:0000750
Species: Mus musculus
Database: Enrichr library MGI Mammalian Phenotype Level 4 2024
Set type: genes associated with a phenotype
Resource: http://www.informatics.jax.org/

Genes (14):
- Myf5 (myogenic factor 5)
- Wnt10b (WNT family member 10B)
- Ifrd1 (interferon-related developmental regulator 1)
- Dusp1 (dual specificity phosphatase 1)
- Ltn1 (listerin E3 ubiquitin protein ligase 1)
- Scyl1 (SCY1-like 1 (S. cerevisiae))
- Rps6kb1 (ribosomal protein S6 kinase B1)
- Sgcg (sarcoglycan, gamma (dystrophin-associated glycoprotein))
- Pomgnt1 (protein O-linked mannose beta 1,2-N-acetylglucosaminyltransferase)
- Selenon (selenoprotein N)
- Rnf5 (ring finger protein 5)
- Trim72 (tripartite motif-containing 72)
- Pax7 (paired box 7)
- Cav2 (caveolin 2)
